NRL (neural retina leucine zipper)
Homo sapiens, ChEA3 tissue library, lymphatic

Content: genes co-expressed with the factor in samples of this tissue

Co-expressed genes (300):
RP5-994D16.11, DMRTC1, HSFX1, KCNJ14, AC018755.16, SLC25A41, AC016716.1, CNN3P1, RP1-303A1.1, RP4-791C19.1, CH507-42P11.1, TMPRSS12, RP5-994D16.12, RP5-935K16.2, PABPC1P10, RP11-428G5.4, AC020983.5, U91328.2, CTD-2192J16.24, CIMAP1A, XXBAC-B562F10.12, RPL12P8, RP11-510I21.1, IGHV3-52, SLC25A6P6,
ZNF736P8Y, PTGES3P3, IGHV3OR16-12, RP11-215G15.4, TRAF6P1, RP3-514P16.1, RPS7P14, AP000721.4, RP11-791G16.2, HNRNPA1P12, CTB-134H23.2, FBXW4P1, NCAPD2P1, RNF5P1, AC019070.1, RP11-466F5.9, RP11-51L5.7, PMS2P11, RP11-314A15.2, AC007041.2, UFSP1, CXorf58, STMND1, RP11-435F17.1, AC012066.1,
CDNF, NRADDP, AC008268.2, UBE2L5, NBPF17P, DDX10P2, JPH4, EFCAB10, RPS11P6, RP11-347H15.2, CCDC38, CA14, ASZ1, CHRNE, DMRTC1B, MBOAT4, RP11-1348G14.1, EIF2S3B, KRT42P, DNAAF6, MSNP1, IL5RA, KCNJ5-AS1, AMIGO3, RNF39,
PCARE, RP11-680E19.1, CTD-2651B20.5, CDC20P1, ARMC3, PIPSL, RPS10P3, SERBP1P5, LURAP1, RP11-729L2.2, GAPDHP1, CTB-52I2.4, AP3B2, CCDC81, RPL21P122, GRAMD4P3, ZNF101P2, GAPDHP68, CDH15, TAS2R64P, LRRC4, IGHV3-72, FAM27E3, CYP2W1, SPATA24,
IGHV4-28, RP11-210K20.6, GOLGA8S, MUC20P1, FAM209A, FUNDC1, IGHV4-59, CHGB, EXTL1, ZIM3, ZNF564, GRK4, RP11-15G8.1, RP5-1028K7.3, LTB4R2, NPR2, RP11-231C18.3, BNIP3P1, SRP68, MTCO3P22, FGF22, PDF, SPATA20P1, IGLC7, RP11-47G11.2,
RP11-340I6.6, GPR173, AC233755.1, CTD-2583A14.10, RP1-232L22__B.1, AP002962.1, RP11-196G11.1, FAM86B1, RHCE, COX6B2, IGHVII-20-3, PIP4P1, SLC22A23, PPP1R42, KCNH3, GPR88, ZNF843, RP5-828K20.1, HMGN2P15, DUOX2, VN1R1, GPATCH1, ETV2, YWHAZP3, RP11-613M10.9,
FOXH1, ARSG, UGT2A1, RP11-463D19.2, PTH1R, RPL23AP82, CTNND2, EFCC1, DMBT1L1, CTD-2554C21.1, PDCD6IPP1, DPP9, HSPA1L, RPS7P11, SLC35E2A, BBC3, CTD-2319I12.10, SPRY3, PRMT3, TRMT10A, RIMKLA, IHO1, MAGED4, SYCP1, SLC38A7,
TMEM108, RP11-134E15.2, IGHV1-58, MYCBPAP, CH17-60O17.5, TEFM, AC009060.2, PHOSPHO2, SWSAP1, DNAAF5, MTCO1P25, CLCN3P1, ZNF324, CCDC27, KIAA1958, FOXRED2, WNT6, PRG3, ATP1A4, TADA2B, MTND4P12, RMND5B, C1orf56, ZNF844, SOCS7,
JKAMP, RPL7P21, PIDD1, MRPS12, SLC16A5, RP4-701O16.5, BRAT1, KLB, RRS1, SDHAF1, PCDH11X, TLR8, CFAP92, PROCA1, ELOCP33, AFG1L, CALML4, CEP19, BBS5, DZANK1, PRND, IGKV3D-15, ZCCHC3, ITGA2B, KLHL33,
TMEM63C, NEK5, CPLANE2, ZNF321P, KRTCAP3, RP11-52B19.10, ARL5C, UCKL1, ABHD5, FXYD7, GTF2IRD2, PCDH20, PF4, CTD-2583A14.11, ZGPAT, ARSB, GSG1, TMEM239, HTR7P1, SPDYA, TBL1X, LRFN4, TUBB1, GTF2IRD2P1, BEND3,
SEPTIN7P2, ZNF625, OGFOD3, ATP5MK, RSBN1L, IGHV4-61, GPX1P1, TRMT9B, SNTA1, AC004386.4, SPMIP4, SV2C, NUDT18, SHANK1, JMJD7, SPHK2, C19orf44, ABCF3, TNPO1P1, RP4-569D19.5, INTS5, SUSD5, TVP23C-CDRT4, GTF2H4, ZNF326,
ZNF641, CHMP4C, ZNF133, ADGRD2, ALKBH4, ZNF300, FASTKD4, MECR, KCNAB1, TRIML2, SH2D3A, AEBP2, ABCC8, ALG9, NIF3L1, COXFA4L2, ZC3H11D, ZNF229, AL023806.1, RNF135, WNT2B, PPBP, INSYN2B, CTD-2207O23.3, GP1BB
